Organism: Homo sapiens
Source: DGIdb

Targets (5):
- HBB (hemoglobin subunit beta): DTC
- GMNN (geminin DNA replication inhibitor): DTC
- NFE2L2 (NFE2 like bZIP transcription factor 2): DTC
- IDH1 (isocitrate dehydrogenase (NADP(+)) 1): DTC
- ATAD5 (ATPase family AAA domain containing 5): DTC

Compound: 5-FLUOROURIDINE
